Organism: Rattus norvegicus
Source: Rat Genome Database Pathway Ontology annotations
Evidence codes: ISO sequence orthology

Genes annotated directly: ISO from SMPDB (7):
- Abcc2 (ATP binding cassette subfamily C member 2)
- Cyp2b3 (cytochrome P450, family 2, subfamily b, polypeptide 3)
- Cyp2d4 (cytochrome P450, family 2, subfamily d, polypeptide 4)
- Cyp3a2 (cytochrome P450, family 3, subfamily a, polypeptide 2)
- Slc22a1 (solute carrier family 22 member 1)
- Ugt1a8 (UDP glucuronosyltransferase family 1 member A8)
- Ugt2b7 (UDP glucuronosyltransferase family 2 member B7)

Pathway: tramadol pharmacokinetics pathway
The pathway of processing - absorption, distribution, metabolism or elimination - of tramadol, an analgesic used in the treatment of pain. Genetic variations can result in changes in the availability of the drug.
Identifier: PW:0001099
Parent terms: is a tramadol drug pathway
